# neurodevelopmental disorder with poor growth, spastic tetraplegia, and hearing loss

Organism: Saccharomyces cerevisiae S288C
Source: Alliance of Genome Resources disease annotations
Evidence codes: IEA electronic annotation

An autosomal recessive intellectual developmental disorder that is characterized by poor growth, spastic tetraplegia, and hearing loss and that has material basis in homozygous mutation in the PSMC1 gene on chromosome 14q32.

Associated genes (1):
- RPT2 (proteasome regulatory particle base subunit RPT2): implicated via orthology, IEA based on PSMC1 (Hsa), Rpt2 (Dme)

Identifier: DOID:0081324
Synonyms: Birk-Aharoni syndrome; BKAH; NEDGTH
Parent terms: is a autosomal recessive intellectual developmental disorder; is a quadriplegia; is a Hearing Loss; is a Growth Disorders
